Transcription factor: TBX3 (T-box transcription factor 3)
Species: Homo sapiens
Database: ChEA3 tissue library, fibroblast
Content: genes co-expressed with the factor in samples of this tissue

Co-expressed genes (300):
SSTR1 TFAP2A SAMD11P1 AMDHD1 RP11-98J23.1 PPP1R26P1 RP11-192H23.4 RP11-253M7.3 RP11-346C16.2 MTND4P12 BBS5 TYRO3P CFLAR METTL21A KRT18P57 CDC42EP3P1 RASEF ABHD17AP3 TLE4 C15orf40 FAM241A ID1 HNRNPA1P49 TANC2 CTB-75G16.1
MORC4 DCLK2 TIPARP PARP15 RP11-567G24.1 DNM1P51 MT-ND5 ADAMTSL3 CYP3A5 MIDN CITED2 CDKN1B MARCKSL1P1 SLFNL1 CFAP54 TMEM212 CCDC71L RUNX1 SULT1B1 CYSLTR1 ORC6 FTO RP11-848G14.5 RP11-193I22.2 SOCS3
DENND3 SFT2D2 KIAA1328 SLC38A9 RP11-239C9.1 NFAT5 OR7E100P GOSR1 PABPC4L RP11-823P9.3 CACNA1C WDPCP TPST2P1 KPNA5 BLOC1S6 TMPPE DPY19L2P2 DNMBP MTCYBP18 SHROOM3 WTIP FRK FEZ2 ADAMTS1 NOPCHAP1
MTCL2 MIPOL1 FAM228B CRIPTOP6 NEDD4 MS4A4E SLC2A3P4 TMEM45A ASB3 TBC1D8B HNRNPRP1 WDFY2 MED13L MAB21L1 ORC4 IER5 DOCK10 COBLL1 RP4-756H11.4 YOD1 ABL2 TUBB3P2 ZNF746 BRD2 USP36
CCDC125 RP11-395C17.1 SLC25A2 RP11-974F13.5 RP11-39E3.4 KLF6 CSNK1D C4orf36 HOXA13 AHRR SMAD7 MED9 SAMD4A POLR2J3 U2AF1 SLC25A39P1 ZFP36L1 ASTN2 GPR17 RGMB FMN2 CHD2 ANKLE2 INPP4B ZBTB12BP
ZZEF1 RP11-10O17.1 ZHX3 NFKBIZ RP11-445J14.1 CEP295NL MECP2 CLN5 SLC16A3 ATP9B RP11-635N19.2 EXT1 SZT2 LRRFIP2 RP11-136F16.2 RP11-397P13.6 MEAK7 GRIK2 TRA2B FBXL14 LRRC4 ZNF217 HOXA11 FRMD6 VMP1
PEAK1 NPLOC4 MAML2 GCSAM NBPF9 AMOTL2 SOWAHC ARHGAP22 EID3 KYNU BCL9L MAP3K12 HLA-DQA1 RP11-17E4.1 NRG1 PLEKHM1 ST3GAL2 REL BCAR1 SIPA1L3 SLC22A20P PDE4B DIP2C-AS1 AC008522.1 RPAP2
MCL1 ODF2L RP13-672B3.5 NBPF1 MEGF11 TBX5 PTPRK NAV2 FAM43A CTD-2228K2.1 RAI1 FSIP2 C2CD3 DDTP1 USP53 AL136097.1 MARK2P8 ZMIZ1 SMAD2 GATA2 WNT5A PDE1C ACOT11 ELL DUSP1
S1PR3 KIFC3 AK3P5 ZNF264 AC083855.5 TOR4A AKAP13 PROB1 ETS1 FAM204CP CLK3 SPDYE16 AP5B1 KNOP1P2 PPP1R18 KANK1 CCDC85C ORAI2 RP11-188C12.2 BCAR3 SRGAP1 TMEM182 MACIR PPP1R15A DUSP7
CTD-2522E6.4 ATP2B4 RPTOR CCDC85A DSEL TRIM11 OXTR AL023806.1 CREB3L2 RNF115 NAV3 HIC1 MICAL3 HOXA9 SPRY2 KCTD10 NUTF2P5 CSRNP1 RP11-274J7.3 KLRD1 FOSL2 SOD2 MKX MED15 RHOB
KCNB1 MESTP1 RAB11FIP5 AP002530.2 ERVFRD-1 STARD8 RYKP1 TCF4 EGFR ARL17A KRT18P31 SACK1G ZC3H11D LRCH4 AAK1 DMWD PGM5P2 RP3-522J7.5 MTMR10 OR4F14P DENND2B CH17-472G23.4 L2HGDH KLHL21 RILPL2
CSPG4 ARHGAP23 TSSC2 MT-ND3 SMG1 TRIOBP MT-ND1 HERC2P9 BMPR1AP1 KLF7 SYNE3 CICP14 NUTM2A ZC3H12A EPC1 AKAP6 SRCAP AL590235.1 NBPF10 COL7A1 AMD1 MBD5 AC004813.1 SMCR8 CNKSR3
